Organism: Macaca mulatta
Source: Gene Ontology annotations
Aspect: biological process
Evidence codes: IBA biological aspect of ancestor

Genes annotated directly (1):
- OMG (oligodendrocyte myelin glycoprotein): involved in, IBA

Further genes annotated to more specific terms (4):
- APOD (apolipoprotein D)
- FOLR1 (folate receptor alpha)
- NREP (neuronal regeneration related protein)
- CSPG5 (chondroitin sulfate proteoglycan 5)

GO term: neuron projection regeneration
The regrowth of neuronal processes such as axons or dendrites in response to their loss or damage.
Identifier: GO:0031102
Parent terms: is a regeneration; is a neuron projection development; is a cellular response to stress
Child terms with annotated genes: axon regeneration (4)
